Organism: Homo sapiens
Source: DisGeNET, all sources
Class: Anatomical Abnormality

Score 0.1 to 0.3 (30):
HOXD13, LFNG, PPP1CB, DPF2, SMARCA4, SMARCB1, SMARCC2, SMARCE1, SOX4, SOX11, SHOC2, LAGE3, ARID1A, DLL3, WDR4, TPRKB, OSGEP, NUP133, ANKH, NUP107, ARID1B, TRPV4, XYLT2, HES7, WDR73,
TP53RK, RIPPLY2, MESP2, ARID2, RNU4ATAC

Disease: Abnormality of the intervertebral disk
UMLS: C4025249
